Transcription factor: ZNF708 (zinc finger protein 708)
Species: Homo sapiens
Database: TFLink, small- and large-scale evidence

Targets (90):
- AK6 (adenylate kinase 6)
- ASAP1 (ArfGAP with SH3 domain, ankyrin repeat and PH domain 1)
- BTF3L4 (basic transcription factor 3 like 4)
- BTN3A3 (butyrophilin subfamily 3 member A3)
- C6orf118 (chromosome 6 open reading frame 118)
- CAPS2 (calcyphosine 2)
- CARD10 (caspase recruitment domain family member 10)
- CCDC17 (coiled-coil domain containing 17)
- CCNG2 (cyclin G2)
- CDC14A (cell division cycle 14A)
- CDK5RAP1 (CDK5RAP1 mitochondrial tRNA methylthiotransferase)
- CERS5 (ceramide synthase 5)
- CHMP3 (charged multivesicular body protein 3)
- CNOT12 (CCR4-NOT transcription complex subunit 12)
- CNTN1 (contactin 1)
- CPT1B (carnitine palmitoyltransferase 1B)
- CTNNB1 (catenin beta 1)
- CYB5R2 (cytochrome b5 reductase 2)
- DAZAP1 (DAZ associated protein 1)
- DCLRE1B (DNA cross-link repair 1B)
- DDX24 (DEAD-box helicase 24)
- DDX55 (DEAD-box helicase 55)
- DGKA (diacylglycerol kinase alpha)
- DISP1 (dispatched RND transporter family member 1)
- DMAP1 (DNA methyltransferase 1 associated protein 1)
- DNAJC1 (DnaJ heat shock protein family (Hsp40) member C1)
- EHHADH (enoyl-CoA hydratase and 3-hydroxyacyl CoA dehydrogenase)
- ELP2 (elongator acetyltransferase complex subunit 2)
- ERCC6L2 (ERCC excision repair 6 like 2)
- FAM151B (family with sequence similarity 151 member B)
- FOSB (FosB proto-oncogene, AP-1 transcription factor subunit)
- GALK2 (galactokinase 2)
- GLIPR1L2 (GLIPR1 like 2)
- GNG4 (G protein subunit gamma 4)
- GRAMD1A (GRAM domain containing 1A)
- GSK3A (glycogen synthase kinase 3 alpha)
- GULP1 (GULP PTB domain containing engulfment adaptor 1)
- HSD17B4 (hydroxysteroid 17-beta dehydrogenase 4)
- IFI27L1 (interferon alpha inducible protein 27 like 1)
- IFT70B (intraflagellar transport 70B)
- INPP4B (inositol polyphosphate-4-phosphatase type II B)
- IRF5 (interferon regulatory factor 5)
- KCNK1 (potassium two pore domain channel subfamily K member 1)
- LEKR1 (leucine, glutamate and lysine rich 1)
- MID2 (midline 2)
- NAT10 (N-acetyltransferase 10)
- NDST4 (N-deacetylase and N-sulfotransferase 4)
- NRDE2 (NRDE-2, necessary for RNA interference, domain containing)
- PCNX1 (pecanex 1)
- PDE11A (phosphodiesterase 11A)
- PDE7A (phosphodiesterase 7A)
- PLA2G6 (phospholipase A2 group VI)
- PLCH1 (phospholipase C eta 1)
- PLEKHG4 (pleckstrin homology and RhoGEF domain containing G4)
- PNRC1 (proline rich nuclear receptor coactivator 1)
- PPP1R12A (protein phosphatase 1 regulatory subunit 12A)
- PRPF40B (pre-mRNA processing factor 40B)
- PRR15L (proline rich 15 like)
- PSMC4 (proteasome 26S subunit, ATPase 4)
- PTDSS1 (phosphatidylserine synthase 1)
- PYM1 (PYM1 exon junction complex associated factor)
- RAD17 (RAD17 checkpoint clamp loader component)
- RNF103 (ring finger protein 103)
- RPP40 (ribonuclease P/MRP subunit p40)
- SACK1E (scaffolding CK1 anchoring protein E)
- SIN3A (SIN3 transcription regulator family member A)
- SLC39A2 (solute carrier family 39 member 2)
- SLC9B1 (solute carrier family 9 member B1)
- SNAPC5 (small nuclear RNA activating complex polypeptide 5)
- SND1 (staphylococcal nuclease and tudor domain containing 1)
- SNX25 (sorting nexin 25)
- SRP9 (signal recognition particle 9)
- TAF9 (TATA-box binding protein associated factor 9)
- TARS2 (threonyl-tRNA synthetase 2, mitochondrial)
- TATDN2 (TatD DNase domain containing 2)
- TBCE (tubulin folding cofactor E)
- TOP3B (DNA topoisomerase III beta)
- TP53RK (TP53 regulating kinase)
- TRIM3 (tripartite motif containing 3)
- TSC22D1 (TSC22 domain family member 1)
- TXNDC12 (thioredoxin domain containing 12)
- UIMC1 (ubiquitin interaction motif containing 1)
- USH2A (usherin)
- ZNF26 (zinc finger protein 26)
- ZNF346 (zinc finger protein 346)
- ZNF398 (zinc finger protein 398)
- ZNF425 (zinc finger protein 425)
- ZNF446 (zinc finger protein 446)
- ZNF569 (zinc finger protein 569)
- ZNF570 (zinc finger protein 570)
